H3C12 (Homo sapiens): relations recorded in curated interaction databases (part 1 of 2)

H3C12 interacts with A2M (IntAct) [PMID 32814053]; ACE2 (BioGRID) [PMID 36057605]; ACIN1 (BioGRID) [PMID 26527279]; ACO2 (BioGRID) [PMID 27684187]; ACTBL2 (IntAct/BioGRID) [PMID 29568061]; ACTG1 (BioGRID) [PMID 26527279]; ACTL6A (BioGRID) [PMID 26527279, 36089195]; ACTR5 (IntAct) [PMID 29643506]; ADNP (IntAct/BioGRID) [PMID 29568061, 34079125, 36089195]; ADNP2 (BioGRID) [PMID 36089195]; ADSS2 (BioGRID) [PMID 27684187]; AFF4 (IntAct/BioGRID) [PMID 29568061, 36089195]; AHCTF1 (BioGRID) [PMID 34079125, 36089195]; AHSG (IntAct/BioGRID) [PMID 29568061]; AIMP2 (IntAct) [PMID 27107014]; AIRE (IntAct/BioGRID) [PMID 18292755]; AKAP5 (IntAct/BioGRID) [PMID 26496610]; AKT2 (BioGRID) [PMID 22158034]; ANAPC1 (IntAct/BioGRID) [PMID 29568061]; ANAPC11 (BioGRID) [PMID 32076268]; ANAPC16 (IntAct/BioGRID) [PMID 29568061]; ANAPC5 (IntAct/BioGRID) [PMID 29568061]; ANAPC7 (BioGRID) [PMID 36089195]; ANK3 (BioGRID) [PMID 34079125]; ANKRD42 (IntAct/BioGRID) [PMID 29568061].
H3C12 interacts with ANLN (BioGRID) [PMID 36089195]; ANP32A (BioGRID) [PMID 15100215, 15136563]; ANP32B (IntAct/BioGRID) [PMID 18039846, 29568061]; ANP32E (IntAct/BioGRID) [PMID 24463511, 29568061]; AP2B1 (BioGRID) [PMID 34079125]; APEX1 (BioGRID) [PMID 36089195]; API5 (IntAct/BioGRID) [PMID 29568061]; APLF (BioGRID) [PMID 33961781]; AQR (IntAct/BioGRID) [PMID 29568061]; ARHGAP11A (IntAct/BioGRID) [PMID 25281560, 36089195]; ARID2 (IntAct/BioGRID) [PMID 26527279, 29568061, 36089195]; ARID3A (IntAct/BioGRID) [PMID 29568061, 36089195]; ARID3B (BioGRID) [PMID 36089195]; ARID4A (BioGRID) [PMID 36089195]; ARID4B (IntAct/BioGRID) [PMID 29568061]; ASF1A (BIND/IntAct/DIP/BioGRID/HPRD) [PMID 10759893, 14718166, 15664198, 18971269, 19410544, 19498464 and 13 more]; ASF1B (BIND/IntAct/DIP/BioGRID/HPRD) [PMID 12842904, 14718166, 15664198, 17353931, 19410544, 19498464 and 12 more]; ASH1L (BioGRID) [PMID 17923682, 21239497]; ASH2L (BioGRID) [PMID 16713563]; ASXL2 (BioGRID) [PMID 11742995, 27775714]; ATAD2 (IntAct/BioGRID) [PMID 25281560, 34079125, 36089195]; ATAD2B (BioGRID) [PMID 36089195]; ATAD5 (IntAct/BioGRID) [PMID 25281560, 29568061, 34079125, 36089195]; ATM (BioGRID) [PMID 20081839]; ATP5MG (BioGRID) [PMID 36089195].
H3C12 interacts with ATRX (IntAct/BioGRID) [PMID 21421568, 29568061, 33961781, 34079125, 36089195]; ATXN1 (IntAct/BioGRID) [PMID 23275563]; ATXN3 (IntAct) [PMID 32814053]; ATXN7 (IntAct) [PMID 15115762]; AURKA (BioGRID) [PMID 20596670]; AURKB (BioGRID/HPRD) [PMID 10949293, 11756469, 18477699, 21397507, 24571573, 34079125 and 1 more]; AURKC (BioGRID) [PMID 15316025]; BANF1 (IntAct/BioGRID) [PMID 16203725, 16622419, 25281560]; BAP1 (BioGRID) [PMID 36089195]; BARD1 (IntAct/BioGRID) [PMID 25281560, 25634209, 36089195]; BAZ1A (BioGRID) [PMID 25533843, 34079125, 36089195]; BAZ1B (IntAct/BioGRID) [PMID 23319141, 29568061, 34079125, 36089195]; BAZ2A (BioGRID) [PMID 34079125, 36089195]; BAZ2B (BioGRID) [PMID 36089195]; BBX (IntAct/BioGRID) [PMID 29568061, 36089195]; BCAP31 (BioGRID) [PMID 34079125]; BCAS3 (BioGRID) [PMID 17505058]; BCAS4 (BioGRID) [PMID 17505058]; BCCIP (IntAct/BioGRID) [PMID 29568061, 36089195]; BCLAF1 (BioGRID) [PMID 26527279]; BCORL1 (BioGRID) [PMID 36089195]; BIRC5 (BioGRID) [PMID 36089195]; BLM (IntAct/BioGRID) [PMID 29568061, 34079125, 36089195]; BMI1 (BioGRID) [PMID 26468281, 36089195]; BMS1 (BioGRID) [PMID 26527279].
H3C12 interacts with BOD1L1 (BioGRID) [PMID 36089195]; BOLA2 (BioGRID) [PMID 26527279]; BOLA2B (BioGRID) [PMID 26527279]; BOP1 (BioGRID) [PMID 36089195]; BORCS6 (BioGRID) [PMID 34079125]; BPTF (IntAct/BioGRID) [PMID 16728976, 29568061, 34079125, 36089195]; BRCA1 (BioGRID) [PMID 36089195]; BRD1 (IntAct/BioGRID) [PMID 25281560, 27142060, 36089195]; BRD2 (IntAct/BioGRID) [PMID 21179020, 25281560, 29568061, 34079125, 36089195]; BRD3 (IntAct/BioGRID) [PMID 25281560, 34079125, 36089195]; BRD4 (IntAct/BioGRID) [PMID 19766566, 29568061, 30554943, 32416067, 36089195]; BRD7 (IntAct/BioGRID) [PMID 12489984, 26527279, 29568061, 36089195]; BRD8 (IntAct) [PMID 24463511]; BRD9 (BioGRID) [PMID 36089195]; BRIP1 (BioGRID) [PMID 27399284, 36089195]; BRIX1 (IntAct/BioGRID) [PMID 29568061]; BRMS1L (IntAct/BioGRID) [PMID 29568061]; BRPF1 (BioGRID) [PMID 20400950, 36089195]; BTF3 (BioGRID) [PMID 33644029]; BUB3 (BioGRID) [PMID 26527279]; BUD31 (IntAct/BioGRID) [PMID 29568061, 36089195]; C17orf49 (IntAct/BioGRID) [PMID 29568061]; C1QBP (IntAct/BioGRID) [PMID 29568061, 33961781]; C1orf174 (IntAct/BioGRID) [PMID 29568061]; C5orf24 (BioGRID) [PMID 36089195].
H3C12 interacts with C7orf50 (IntAct/BioGRID) [PMID 29568061, 36089195]; C9orf78 (IntAct/BioGRID) [PMID 29568061, 36089195]; CABIN1 (IntAct/BioGRID) [PMID 24981860, 25281560, 33961781]; CACTIN (IntAct/BioGRID) [PMID 29568061, 36089195]; CALR (BioGRID) [PMID 36089195]; CAMK2A (IntAct/BioGRID) [PMID 31980649]; CAMSAP3 (BioGRID) [PMID 26527279]; CARM1 (BioGRID) [PMID 12498683, 15471871, 17043108, 22451921, 28844863]; CBX1 (IntAct/BioGRID/HPRD) [PMID 11242053, 11882902, 15100215, 15136563, 15960974, 16415788 and 5 more]; CBX2 (IntAct/DIP/BioGRID) [PMID 18927235, 25281560, 34079125, 36089195]; CBX3 (IntAct/BioGRID) [PMID 15136563, 16415788, 20011120, 20871592, 24576085, 24981860 and 4 more]; CBX4 (IntAct/DIP/BioGRID) [PMID 18927235, 36089195]; CBX5 (IntAct/BioGRID) [PMID 16415788, 16622419, 16687578, 19498464, 19783980, 20011120 and 10 more]; CBX6 (IntAct/DIP/BioGRID) [PMID 18927235]; CBX7 (IntAct/DIP/BioGRID) [PMID 16537902, 18927235]; CBX8 (IntAct/DIP/BioGRID) [PMID 18927235, 36089195]; CCAR1 (BioGRID) [PMID 26527279]; CCDC6 (BioGRID) [PMID 26496610]; CCDC71L (BioGRID) [PMID 36089195]; CCDC86 (BioGRID) [PMID 26527279, 36089195]; CCDC92 (IntAct) [PMID 27107014]; CCNF (BioGRID) [PMID 33729478]; CCNL1 (BioGRID) [PMID 36089195]; CD81 (BioGRID) [PMID 23463506]; CDAN1 (IntAct/BioGRID) [PMID 22407294, 24981860, 25281560].
H3C12 interacts with CDC16 (IntAct/BioGRID) [PMID 29568061]; CDC20 (BioGRID) [PMID 36520528]; CDC23 (IntAct/BioGRID) [PMID 29568061]; CDC27 (IntAct/BioGRID) [PMID 29568061, 36089195]; CDC45 (BioGRID) [PMID 20818375]; CDC73 (BioGRID) [PMID 22451921]; CDCA2 (IntAct/BioGRID) [PMID 25281560, 34079125, 36089195]; CDCA5 (IntAct/BioGRID) [PMID 25281560, 34079125]; CDCA8 (IntAct/BioGRID) [PMID 25281560, 34079125, 36089195]; CDH1 (BioGRID) [PMID 25468996, 29466696]; CDIN1 (IntAct/BioGRID) [PMID 25281560]; CDK8 (IntAct) [PMID 26496610]; CDK9 (BioGRID) [PMID 26209609]; CDYL (IntAct/BioGRID) [PMID 16415788, 19808672, 33097091, 34079125, 36089195]; CDYL2 (BioGRID) [PMID 33097091]; CENPA (BioGRID/HPRD) [PMID 15282608, 16622419]; CENPC (BioGRID) [PMID 34079125, 36089195]; CENPM (BioGRID) [PMID 25775162]; CENPT (BioGRID) [PMID 25775162]; CENPV (BioGRID) [PMID 36089195]; CENPW (BioGRID) [PMID 25775162]; CEP170P1 (IntAct) [PMID 26496610]; CETN2 (BioGRID) [PMID 33961781]; CFDP1 (IntAct/BioGRID) [PMID 29568061]; CHAF1A (BIND/IntAct/DIP/BioGRID/HPRD) [PMID 14718166, 15327775, 15664198, 16622419, 17081972, 19410544 and 16 more].
H3C12 interacts with CHAF1B (BIND/IntAct/DIP/BioGRID/HPRD) [PMID 14718166, 15664198, 16622419, 17081972, 19410544, 19410545 and 16 more]; CHAMP1 (IntAct/BioGRID) [PMID 29568061, 36089195]; CHD1 (BioGRID) [PMID 16372014, 34079125, 36089195]; CHD1L (BioGRID) [PMID 36089195]; CHD3 (IntAct/BioGRID) [PMID 11850410, 16728976, 25533843, 29020631, 29568061, 34079125 and 1 more]; CHD4 (BioGRID) [PMID 21278251, 24576085, 26527279, 31970415, 32251276, 32744500 and 1 more]; CHD5 (BioGRID) [PMID 36089195]; CHD6 (BioGRID) [PMID 36089195]; CHD7 (BioGRID) [PMID 34079125, 36089195]; CHD8 (IntAct/BioGRID) [PMID 29568061, 34079125, 36089195]; CHEK1 (BioGRID) [PMID 29760279]; CHERP (BioGRID) [PMID 26527279]; CHTOP (IntAct/BioGRID) [PMID 29568061]; CHUK (BioGRID) [PMID 35918322]; CIC (BioGRID) [PMID 36089195]; CIZ1 (BioGRID) [PMID 36089195]; CKAP4 (BioGRID) [PMID 26527279, 34079125]; CLPX (IntAct/BioGRID) [PMID 29568061]; CLTCL1 (BioGRID) [PMID 33961781]; CMAS (IntAct/BioGRID) [PMID 25281560, 29568061, 36089195]; CNBP (BioGRID) [PMID 26527279]; CNOT7 (IntAct) [PMID 24209620]; COPRS (IntAct/BioGRID) [PMID 18404153, 26527279]; COPS2 (BioGRID) [PMID 17339334]; CPVL (IntAct/BioGRID) [PMID 25281560].
H3C12 interacts with CREB1 (BioGRID) [PMID 12933667, 19279000]; CREBBP (BioGRID) [PMID 10097092, 11585930, 12566391, 12665567, 14720327, 15005629 and 7 more]; CRTC2 (BioGRID) [PMID 19279000]; CSN2 (BioGRID) [PMID 36089195]; CSNK2A1 (BioGRID) [PMID 36089195]; CSNK2A2 (BioGRID) [PMID 36089195]; CSNK2B (BioGRID) [PMID 36089195]; CSTB (BioGRID) [PMID 20075068, 26527279]; CSTF3 (IntAct/BioGRID) [PMID 29568061]; CTBP1 (IntAct) [PMID 31041561]; CTCF (IntAct/BioGRID) [PMID 29568061]; CTCFL (BioGRID) [PMID 17048991]; CTDSPL2 (BioGRID) [PMID 36089195]; CTNNB1 (BioGRID) [PMID 27684187]; CTNNBL1 (IntAct/BioGRID) [PMID 29568061]; CTR9 (BioGRID) [PMID 22451921]; CTSD (IntAct) [PMID 32814053]; CUL4A (BioGRID) [PMID 17041588]; CUL4B (BioGRID) [PMID 28225217]; CUX1 (IntAct/BioGRID) [PMID 29568061, 34079125, 36089195]; CWC15 (BioGRID) [PMID 26527279]; CWC27 (BioGRID) [PMID 36089195]; CWF19L1 (IntAct/BioGRID) [PMID 29568061]; CYP1B1 (BioGRID) [PMID 26944194]; DAP3 (BioGRID) [PMID 36089195].
H3C12 interacts with DAW1 (BioGRID) [PMID 24981860]; DAXX (IntAct/DIP/BioGRID) [PMID 23142979, 25275136, 28514442, 33961781]; DBN1 (BioGRID) [PMID 26527279]; DCAF1 (BioGRID) [PMID 22184063]; DCPS (BioGRID) [PMID 29478914]; DCUN1D5 (BioGRID) [PMID 36089195]; DDB1 (IntAct/BioGRID) [PMID 17041588, 31142837, 36089195]; DDB2 (IntAct/BioGRID) [PMID 28035050, 31142837]; DDX10 (IntAct/BioGRID) [PMID 29568061]; DDX18 (IntAct/BioGRID) [PMID 29568061]; DDX21 (BioGRID) [PMID 26527279]; DDX24 (IntAct/BioGRID) [PMID 29568061, 36089195]; DDX27 (IntAct/BioGRID) [PMID 29568061]; DDX31 (IntAct/BioGRID) [PMID 29568061, 36089195]; DDX52 (IntAct/BioGRID) [PMID 29568061]; DDX54 (IntAct/BioGRID) [PMID 29568061, 36089195]; DDX55 (BioGRID) [PMID 36089195]; DEK (IntAct/BioGRID) [PMID 12140263, 16696975, 29568061, 36089195]; DENND6A (BioGRID) [PMID 34079125]; DHCR7 (BioGRID) [PMID 36089195]; DHFR2 (BioGRID) [PMID 34079125]; DHX35 (IntAct/BioGRID) [PMID 29568061]; DHX37 (IntAct/BioGRID) [PMID 29568061, 36089195]; DHX38 (IntAct/BioGRID) [PMID 29568061]; DHX8 (BioGRID) [PMID 36089195].
H3C12 interacts with DIDO1 (IntAct/BioGRID) [PMID 29568061, 34581668, 36089195]; DLGAP5 (BioGRID) [PMID 36089195]; DMAP1 (IntAct/BioGRID) [PMID 24463511, 29568061, 36089195]; DNAJC11 (IntAct) [PMID 26496610]; DNAJC17 (IntAct/BioGRID) [PMID 29568061]; DNAJC8 (IntAct/BioGRID) [PMID 29568061]; DNAJC9 (IntAct/BioGRID) [PMID 19410544, 25281560, 26527279, 29568061, 32296183, 33957083 and 1 more]; DNM2 (IntAct) [PMID 32814053]; DNMT1 (IntAct/BioGRID) [PMID 26527279, 29568061, 32144273, 32884836, 34079125, 36089195]; DNMT3A (IntAct/BioGRID) [PMID 19834512, 20223770, 25281560, 26912663, 34079125, 36089195]; DNMT3B (BioGRID) [PMID 26912663]; DNTTIP1 (IntAct/BioGRID) [PMID 25281560, 36089195]; DNTTIP2 (BioGRID) [PMID 34079125, 36089195]; DPF2 (BioGRID) [PMID 27775714, 28533407, 29429572]; DPF3 (IntAct/BioGRID) [PMID 27402533]; DPP4 (BioGRID) [PMID 34709727]; DPY30 (BioGRID) [PMID 36089195]; DSP (BioGRID) [PMID 26527279]; DTX2 (BioGRID) [PMID 32937373]; DYNC1H1 (IntAct/BioGRID) [PMID 29568061]; DYRK1A (BioGRID) [PMID 10644696]; E2F7 (BioGRID) [PMID 26527279]; EBNA1BP2 (IntAct/BioGRID) [PMID 29568061, 34079125, 36089195]; EDF1 (IntAct/BioGRID) [PMID 25281560, 29568061]; EED (BioGRID) [PMID 17210640, 34079125, 36089195].
H3C12 interacts with EEF1A1 (BioGRID) [PMID 26527279]; EGFR (IntAct) [PMID 12577067]; EGLN1 (BioGRID) [PMID 19624289]; EHMT1 (IntAct/BioGRID) [PMID 20084102, 20118233, 29568061, 30102379, 33961781, 34079125 and 1 more]; EHMT2 (IntAct/BioGRID) [PMID 16185068, 20118233, 25420628, 29568061, 33961781, 34079125 and 1 more]; EID1 (BioGRID) [PMID 11964378]; EIF4B (BioGRID) [PMID 26527279]; EIF4G1 (BioGRID) [PMID 24248602]; ELF2 (IntAct/BioGRID) [PMID 25281560, 29568061, 36089195]; ELK4 (IntAct/BioGRID) [PMID 31980649]; ELOA (IntAct/BioGRID) [PMID 29568061, 36089195]; EMD (IntAct/BioGRID) [PMID 29568061]; EMG1 (IntAct/BioGRID) [PMID 29568061, 36089195]; EP300 (BioGRID) [PMID 8945521, 10545121, 11689448, 11691934, 11830591, 11884585 and 35 more]; EP400 (IntAct) [PMID 24463511]; EPC1 (IntAct) [PMID 24463511]; EPC2 (IntAct) [PMID 24463511]; ERCC6 (BioGRID) [PMID 11003660]; ERH (BioGRID) [PMID 26527279]; ESCO1 (BioGRID) [PMID 20331966]; ESCO2 (BioGRID) [PMID 30779731]; ESR1 (IntAct/BioGRID) [PMID 23403292, 31527615]; ESR2 (BioGRID) [PMID 29509190]; ESS2 (BioGRID) [PMID 36089195]; ETV6 (BioGRID) [PMID 31941781].
H3C12 interacts with EXOSC10 (IntAct/BioGRID) [PMID 29568061]; EXOSC2 (IntAct/BioGRID) [PMID 29568061, 36089195]; EXOSC9 (IntAct/BioGRID) [PMID 29568061]; EYA3 (BioGRID) [PMID 36089195]; EZH2 (BioGRID) [PMID 16224021, 16431907, 33479123, 34079125, 35013218, 36089195 and 1 more]; EZHIP (IntAct/BioGRID) [PMID 29568061]; FAM169A (BioGRID) [PMID 36089195]; FAM50A (IntAct/BioGRID) [PMID 29568061, 36089195]; FAN1 (IntAct) [PMID 26496610]; FANCD2 (BioGRID) [PMID 22828868, 29760279]; FANCI (BioGRID) [PMID 36089195]; FBLIM1 (IntAct/BioGRID) [PMID 25416956, 28514442, 33961781]; FBLN1 (IntAct/BioGRID) [PMID 29568061]; FBXO38 (BioGRID) [PMID 36089195]; FBXO44 (BioGRID) [PMID 33357448]; FEN1 (IntAct/BioGRID) [PMID 29568061, 36089195]; FGF14 (IntAct) [PMID 25416956]; FLI1 (BioGRID) [PMID 36089195]; FLNA (BioGRID) [PMID 26527279]; FLOT1 (IntAct/BioGRID) [PMID 25281560]; FLYWCH1 (BioGRID) [PMID 36089195]; FLYWCH2 (IntAct/BioGRID) [PMID 25281560]; FOLH1B (BioGRID) [PMID 34079125]; FOXA1 (BioGRID) [PMID 27926873]; FOXC1 (BioGRID) [PMID 36089195].
H3C12 interacts with FOXJ3 (BioGRID) [PMID 36089195]; FOXK2 (BioGRID) [PMID 36089195]; FOXP1 (BioGRID) [PMID 31941781]; FRG1 (IntAct/BioGRID) [PMID 29568061, 36089195]; FSBP (BioGRID) [PMID 36089195]; FSIP2 (BioGRID) [PMID 36089195]; FTSJ3 (IntAct/BioGRID) [PMID 29568061]; GABPA (BioGRID) [PMID 36089195]; GADD45GIP1 (BioGRID) [PMID 26527279]; GATA4 (BioGRID) [PMID 36089195]; GATAD1 (BioGRID) [PMID 36089195]; GATAD2A (IntAct/BioGRID) [PMID 16415179, 26527279, 29568061, 34079125, 36089195]; GATAD2B (IntAct/BioGRID) [PMID 16415179, 26527279, 29568061, 33961781, 36089195]; GCG (BioGRID) [PMID 30713523]; GINS3 (BioGRID) [PMID 33961781]; GLYR1 (IntAct/BioGRID) [PMID 26527279, 26912663, 29568061, 34079125, 36089195]; GNB2 (BioGRID) [PMID 33961781]; GNB4 (IntAct/BioGRID) [PMID 25281560]; GNL2 (IntAct/BioGRID) [PMID 29568061, 36089195]; GNL3 (IntAct/BioGRID) [PMID 29568061]; GNL3L (BioGRID) [PMID 36089195]; GPATCH4 (BioGRID) [PMID 34079125, 36089195]; GPKOW (BioGRID) [PMID 36089195]; GPX4 (BioGRID) [PMID 36089195]; GRB2 (IntAct/BioGRID) [PMID 12577067].
H3C12 interacts with GRIP1 (BioGRID) [PMID 15471871]; GRN (IntAct) [PMID 32814053]; GRPEL1 (IntAct/BioGRID) [PMID 29568061]; GRWD1 (BioGRID) [PMID 34933446]; GSK3B (IntAct/BioGRID) [PMID 30824926]; GSN (IntAct) [PMID 21179020]; GSTO1 (BioGRID) [PMID 19567704]; GTF2E1 (IntAct/BioGRID) [PMID 29568061, 36089195]; GTF2E2 (IntAct/BioGRID) [PMID 29568061]; GTF2F1 (IntAct/BioGRID) [PMID 29568061]; GTF2F2 (IntAct/BioGRID) [PMID 29568061, 36089195]; GTF2I (BioGRID) [PMID 26527279, 36089195]; GTF3C1 (IntAct/BioGRID) [PMID 29568061, 34079125, 36089195]; GTF3C2 (IntAct/BioGRID) [PMID 29568061, 33961781, 36089195]; GTF3C3 (IntAct/BioGRID) [PMID 29568061, 36089195]; GTF3C4 (IntAct/BioGRID) [PMID 29568061, 36089195]; GTF3C5 (IntAct/BioGRID) [PMID 29568061, 36089195]; GTPBP4 (IntAct/BioGRID) [PMID 29568061, 36089195]; H1-0 (IntAct/BioGRID) [PMID 29568061, 34079125]; H1-1 (IntAct/BioGRID) [PMID 16622419, 29568061, 29764937]; H1-10 (IntAct/BioGRID) [PMID 29568061]; H1-2 (BioGRID) [PMID 23319141, 26527279]; H1-4 (BioGRID) [PMID 23319141]; H1-5 (BioGRID) [PMID 23319141]; H1-6 (BioGRID) [PMID 33961781].
H3C12 interacts with H2AC1 (IntAct/BioGRID) [PMID 26527279, 27992841]; H2AC11 (IntAct/BioGRID) [PMID 23319141, 24463511, 24981860, 28514442, 33961781]; H2AC13 (IntAct/BioGRID) [PMID 23319141, 24463511, 24981860, 28514442, 33961781]; H2AC15 (IntAct/BioGRID) [PMID 23319141, 24463511, 24981860, 28514442, 33961781]; H2AC16 (IntAct/BioGRID) [PMID 23319141, 24463511, 24981860, 28514442, 33961781]; H2AC17 (IntAct/BioGRID) [PMID 23319141, 24463511, 24981860, 28514442, 33961781]; H2AC18 (IntAct/BioGRID) [PMID 25281560, 31759698]; H2AC19 (IntAct/BioGRID) [PMID 25281560, 31759698]; H2AC20 (BioGRID) [PMID 8598932, 16622419, 22467210, 24981860, 26527279]; H2AC21 (IntAct/BioGRID) [PMID 28514442, 33961781]; H2AC4 (IntAct/DIP/BioGRID) [PMID 20080577, 20498094, 21743476, 23415232, 27248496, 29643506 and 2 more]; H2AC7 (IntAct) [PMID 27992841]; H2AC8 (IntAct/DIP/BioGRID) [PMID 20080577, 20498094, 21743476, 23415232, 27248496, 29643506 and 2 more]; H2AX (BioGRID) [PMID 16622419, 20224553, 20587414, 23319141, 26095369, 29229926 and 1 more]; H2AZ1 (BIND/IntAct/BioGRID) [PMID 11101893, 16622419, 23415232, 24463511, 33961781, 34079125]; H2BC1 (IntAct) [PMID 27992841]; H2BC10 (IntAct) [PMID 15115762, 24463511, 27992841]; H2BC11 (IntAct/DIP/BioGRID) [PMID 20498094, 21743476, 29643506, 31142837, 33961781]; H2BC12 (IntAct) [PMID 31759698]; H2BC18 (BioGRID) [PMID 34079125]; H2BC21 (BioGRID) [PMID 26527279, 34786730]; H2BC26 (BioGRID) [PMID 16622419]; H2BC3 (BioGRID) [PMID 20080577, 25533843, 27248496, 35938192]; H2BC4 (IntAct) [PMID 15115762, 24463511, 27992841]; H2BC6 (IntAct) [PMID 15115762, 24463511, 27992841].
H3C12 interacts with H2BC7 (IntAct) [PMID 15115762, 24463511, 27992841]; H2BC8 (IntAct) [PMID 15115762, 24463511, 27992841]; H3-3A (BioGRID) [PMID 29568061]; H3-3B (BioGRID) [PMID 29568061]; H3-7 (IntAct/BioGRID) [PMID 28514442, 33961781]; H3C13 (BioGRID) [PMID 24981860]; H3C14 (BioGRID) [PMID 24981860]; H3C15 (BioGRID) [PMID 24981860]; H4C1 (IntAct/DIP/BioGRID) [PMID 8598932, 12079350, 14578449, 14718166, 16622419, 18571423 and 25 more]; H4C11 (IntAct/DIP/BioGRID) [PMID 8598932, 12079350, 14578449, 14718166, 16622419, 18571423 and 25 more]; H4C12 (IntAct/DIP/BioGRID) [PMID 8598932, 12079350, 14578449, 14718166, 16622419, 18571423 and 25 more]; H4C13 (IntAct/DIP/BioGRID) [PMID 8598932, 12079350, 14578449, 14718166, 16622419, 18571423 and 25 more]; H4C14 (IntAct/DIP/BioGRID) [PMID 8598932, 12079350, 14578449, 14718166, 16622419, 18571423 and 25 more]; H4C15 (IntAct/DIP/BioGRID) [PMID 8598932, 12079350, 14578449, 14718166, 16622419, 18571423 and 25 more]; H4C16 (IntAct/DIP/BioGRID) [PMID 8598932, 12079350, 14578449, 14718166, 16622419, 18571423 and 25 more]; H4C2 (IntAct/DIP/BioGRID) [PMID 8598932, 12079350, 14578449, 14718166, 16622419, 18571423 and 25 more]; H4C3 (IntAct/DIP/BioGRID) [PMID 8598932, 12079350, 14578449, 14718166, 16622419, 18571423 and 25 more]; H4C4 (IntAct/DIP/BioGRID) [PMID 8598932, 12079350, 14578449, 14718166, 16622419, 18571423 and 25 more]; H4C5 (IntAct/DIP/BioGRID) [PMID 8598932, 12079350, 14578449, 14718166, 16622419, 18571423 and 25 more]; H4C6 (IntAct/DIP/BioGRID) [PMID 8598932, 12079350, 14578449, 14718166, 16622419, 18571423 and 25 more]; H4C8 (IntAct/DIP/BioGRID) [PMID 8598932, 12079350, 14578449, 14718166, 16622419, 18571423 and 25 more]; H4C9 (IntAct/DIP/BioGRID) [PMID 8598932, 12079350, 14578449, 14718166, 16622419, 18571423 and 25 more]; HADHA (IntAct/BioGRID) [PMID 29568061]; HASPIN (IntAct/BioGRID) [PMID 19918049, 21397507]; HAT1 (IntAct/DIP/BioGRID) [PMID 14718166, 19410544, 19498464, 20080577, 20504901, 24981860 and 7 more].
H3C12 interacts with HDAC1 (IntAct/BioGRID) [PMID 11850410, 24722339, 26496610, 26527279, 31874856, 36089195]; HDAC11 (IntAct/BioGRID) [PMID 23752268]; HDAC2 (BioGRID) [PMID 11850410, 12626569, 24722339, 36089195]; HDAC3 (BioGRID) [PMID 24722339]; HDAC5 (BioGRID) [PMID 24722339]; HDAC6 (BioGRID) [PMID 24722339, 35676659]; HDAC8 (BioGRID) [PMID 10926844]; HDGF (IntAct/BioGRID) [PMID 21907836, 25281560, 29568061, 36089195]; HDGFL2 (IntAct/BioGRID) [PMID 26721387, 29568061, 36089195]; HDGFL3 (BioGRID) [PMID 26912663]; HELLS (IntAct/BioGRID) [PMID 29568061, 34079125, 36089195]; HIRA (IntAct/BioGRID) [PMID 24981860, 25281560, 29568061, 33961781, 34079125, 36089195]; HIVEP1 (BioGRID) [PMID 36089195]; HLTF (BioGRID) [PMID 36089195]; HMCES (BioGRID) [PMID 33961781]; HMG20A (BioGRID) [PMID 33961781, 36089195]; HMGA1 (IntAct/BioGRID) [PMID 29568061, 34079125]; HMGA2 (IntAct/BioGRID) [PMID 25281560, 34079125]; HMGB1 (IntAct/BioGRID) [PMID 29568061, 29721183]; HMGB2 (IntAct/BioGRID) [PMID 29568061]; HMGB3 (IntAct/BioGRID) [PMID 25281560, 29568061, 36089195]; HMGN1 (BioGRID) [PMID 24981860]; HMGN2 (IntAct/BioGRID) [PMID 24981860, 29568061]; HMGN4 (IntAct/BioGRID) [PMID 25281560]; HMGXB4 (IntAct/BioGRID) [PMID 29568061, 36089195].
H3C12 interacts with HNF1B (BioGRID) [PMID 11242053]; HNRNPA1 (BioGRID) [PMID 26912663]; HNRNPA3 (IntAct/BioGRID) [PMID 29568061]; HNRNPAB (BioGRID) [PMID 26912663]; HNRNPK (BioGRID) [PMID 26527279]; HNRNPL (BioGRID) [PMID 26527279]; HOXA10 (BioGRID) [PMID 36089195]; HOXB9 (BioGRID) [PMID 36089195]; HOXD13 (BioGRID) [PMID 36089195]; HP1BP3 (IntAct/BioGRID) [PMID 29568061, 34079125, 36089195]; HPF1 (BioGRID) [PMID 28190768]; HSF1 (BioGRID) [PMID 35906200]; HSPA4 (BioGRID) [PMID 26527279]; HSPA5 (BioGRID) [PMID 26527279]; HSPA8 (BioGRID) [PMID 25330109]; HSPD1 (BioGRID) [PMID 26527279]; HTT (IntAct/BioGRID) [PMID 23275563, 32814053]; ICAM1 (BioGRID) [PMID 23463506]; IGSF8 (BioGRID) [PMID 23463506]; IK (IntAct/BioGRID) [PMID 29568061]; ILF3 (BioGRID) [PMID 26527279]; IMPDH2 (BioGRID) [PMID 34079125]; INCENP (IntAct/BioGRID) [PMID 25281560, 34079125, 36089195]; ING4 (IntAct/BioGRID) [PMID 17157298, 20053357, 20705953, 31754246, 32033221]; INO80 (IntAct) [PMID 29643506].
H3C12 interacts with INO80B (IntAct) [PMID 29643506]; INTS1 (IntAct/BioGRID) [PMID 29568061]; INTS12 (BioGRID) [PMID 36089195]; IPO4 (IntAct/BioGRID) [PMID 14718166, 19410544, 19498464, 22407294, 26527279, 28514442 and 2 more]; IPO5 (IntAct/BioGRID) [PMID 29568061, 36089195]; IPO7 (BioGRID) [PMID 36089195]; IPO9 (IntAct) [PMID 24463511]; IRF1 (BioGRID) [PMID 21740303]; ITGA4 (BioGRID) [PMID 22623428]; ITIH2 (IntAct/BioGRID) [PMID 29568061]; IWS1 (BioGRID) [PMID 33961781, 36089195]; JADE1 (BioGRID) [PMID 29382722]; JADE3 (BioGRID) [PMID 36089195]; JMJD1C (IntAct/BioGRID) [PMID 29568061, 36089195]; JMJD6 (BioGRID) [PMID 29373688]; KAT14 (BioGRID) [PMID 19103755]; KAT2A (IntAct/BioGRID) [PMID 14752096, 16287840, 18838386, 19103755, 29568061]; KAT2B (BioGRID) [PMID 10545121, 10891493, 11830591, 14752096, 15005629, 15611041 and 6 more]; KAT5 (BioGRID) [PMID 20351180, 29760279]; KAT6A (BioGRID) [PMID 11742995, 27775714]; KAT7 (BioGRID) [PMID 15963510, 29382722, 36089195]; KAT8 (BioGRID) [PMID 16227571, 19766566, 36089195]; KDELR1 (BioGRID) [PMID 36089195]; KDM1A (IntAct/DIP/BioGRID) [PMID 16079794, 16140033, 16223729, 16956976, 17529991, 20228790 and 4 more]; KDM1B (IntAct/BioGRID) [PMID 23266887, 25281560, 36089195].
H3C12 interacts with KDM2A (BioGRID) [PMID 34079125, 36089195]; KDM2B (BioGRID) [PMID 17994099, 22825849, 31218831, 31531877, 36089195]; KDM3A (BioGRID) [PMID 36089195]; KDM3B (BioGRID) [PMID 36089195]; KDM4A (IntAct/BioGRID) [PMID 16415788, 16601153, 16603238, 16732292, 34269483]; KDM4B (BioGRID) [PMID 36089195]; KDM4C (BioGRID) [PMID 16732293]; KDM5A (BioGRID) [PMID 36089195]; KDM5B (IntAct/DIP) [PMID 20228790]; KDM5C (IntAct) [PMID 17320160]; KDM5D (IntAct) [PMID 17320160]; KDM6A (BioGRID) [PMID 17713478, 34269483]; KDM6B (BioGRID) [PMID 17713478]; KDM8 (BioGRID) [PMID 24981860]; KHDRBS1 (BioGRID) [PMID 26527279]; KIAA1143 (IntAct/BioGRID) [PMID 29568061, 36089195]; KIF11 (IntAct/BioGRID) [PMID 26496610]; KIF18B (IntAct/BioGRID) [PMID 25281560, 29568061, 34079125, 36089195]; KIF20A (BioGRID) [PMID 36089195]; KIF20B (BioGRID) [PMID 34079125, 36089195]; KIF22 (IntAct/BioGRID) [PMID 25281560, 34079125, 36089195]; KIF23 (IntAct/BioGRID) [PMID 25281560, 29568061, 34079125, 36089195]; KIF2C (IntAct/BioGRID) [PMID 29568061]; KIF4A (IntAct/BioGRID) [PMID 29568061, 34079125, 36089195]; KIFAP3 (BioGRID) [PMID 20081839].
H3C12 interacts with KIFC1 (IntAct/BioGRID) [PMID 25281560, 29568061, 34079125, 36089195]; KMT2A (IntAct/BioGRID) [PMID 12453419, 16878130, 20452361, 20541251, 24235145, 24680668 and 5 more]; KMT2B (IntAct/BioGRID) [PMID 23870121, 29568061, 36089195]; KMT2C (BioGRID) [PMID 23870121]; KMT5A (IntAct/BioGRID) [PMID 24981860, 36089195]; KNOP1 (IntAct/BioGRID) [PMID 29568061, 34079125, 36089195]; KPNA1 (BioGRID) [PMID 36089195]; KPNA2 (BioGRID) [PMID 36089195]; KPNA5 (IntAct/BioGRID) [PMID 22810585, 29568061]; KRI1 (IntAct/BioGRID) [PMID 29568061]; KRR1 (IntAct/BioGRID) [PMID 29568061]; KRT10 (BioGRID) [PMID 36089195]; KRT18 (BioGRID) [PMID 26527279]; L3MBTL1 (IntAct) [PMID 16415788]; L3MBTL2 (BioGRID) [PMID 24369422, 36089195]; L3MBTL3 (IntAct/BioGRID) [PMID 29568061, 33097091]; LAMP2 (IntAct) [PMID 32814053]; LANCL2 (BioGRID) [PMID 36089195]; LARP1 (IntAct/BioGRID) [PMID 29568061]; LARP7 (IntAct/BioGRID) [PMID 29568061]; LASP1 (BioGRID) [PMID 25982273]; LBR (IntAct/BioGRID) [PMID 22052904, 29568061]; LCOR (IntAct/BioGRID) [PMID 25281560]; LCORL (BioGRID) [PMID 36089195]; LEMD3 (IntAct/BioGRID) [PMID 29568061].
H3C12 interacts with LEO1 (BioGRID) [PMID 22451921]; LIG3 (IntAct/BioGRID) [PMID 25281560, 29568061, 33961781, 34079125, 36089195]; LIMA1 (BioGRID) [PMID 26527279]; LIN28A (IntAct) [PMID 34816099]; LIN54 (BioGRID) [PMID 36089195]; LMNA (BioGRID) [PMID 25948554, 26527279, 30419336]; LNPK (BioGRID) [PMID 34079125]; LRIF1 (IntAct/BioGRID) [PMID 25281560, 36089195]; LRRC41 (BioGRID) [PMID 36089195]; LRRC59 (BioGRID) [PMID 36089195]; LRRK2 (BioGRID) [PMID 20876399]; LRWD1 (IntAct/BioGRID) [PMID 29568061, 36089195]; LTV1 (IntAct/BioGRID) [PMID 29568061]; LYAR (BioGRID) [PMID 36089195]; MACROH2A1 (BIND/IntAct/BioGRID) [PMID 16107708, 16622419, 23319141, 24981860, 25417162, 28514442 and 2 more]; MACROH2A2 (IntAct/BioGRID) [PMID 25281560, 33961781, 34079125]; MAD2L1 (BioGRID) [PMID 27198228]; MAGOHB (IntAct/BioGRID) [PMID 29568061]; MAP7D1 (IntAct/BioGRID) [PMID 29568061]; MAPRE2 (IntAct/BioGRID) [PMID 29568061]; MAT2A (BioGRID) [PMID 26527279]; MBD1 (BioGRID) [PMID 15327775]; MBD2 (BioGRID) [PMID 34079125]; MBD3 (IntAct/BioGRID) [PMID 26527279, 29568061, 33961781, 36089195]; MBD4 (BioGRID) [PMID 36089195].
H3C12 interacts with MBD5 (BioGRID) [PMID 26912663]; MCM2 (IntAct/DIP/BioGRID) [PMID 25963833, 26167883, 26527279, 28514442, 33961781]; MCM3 (IntAct/DIP/BioGRID) [PMID 26167883, 26527279, 29760279]; MCM4 (IntAct/BioGRID) [PMID 21179020, 26527279, 28514442, 33961781]; MCM5 (BioGRID) [PMID 25963833, 26527279]; MCM6 (IntAct/BioGRID) [PMID 26527279, 28514442, 33961781]; MCM7 (IntAct/BioGRID) [PMID 21179020, 26527279, 28514442, 33961781]; MDC1 (IntAct/BioGRID) [PMID 29568061, 34079125, 36089195]; MEAF6 (BioGRID) [PMID 36089195]; MECOM (BioGRID) [PMID 30462309]; MECP2 (IntAct/BioGRID) [PMID 25281560, 30102379, 34079125, 36089195]; MED1 (BioGRID) [PMID 36089195]; MED14 (IntAct/BioGRID) [PMID 29568061]; MED16 (BioGRID) [PMID 19410544]; MEN1 (IntAct/BioGRID) [PMID 17050672, 25281560, 29568061]; MEPCE (IntAct/BioGRID) [PMID 29568061]; METAP2 (BioGRID) [PMID 36089195]; METTL14 (IntAct) [PMID 29507755]; MGA (IntAct/BioGRID) [PMID 26527279, 29568061, 34079125, 36089195]; MICALL2 (BioGRID) [PMID 36307841]; MIDEAS (IntAct/BioGRID) [PMID 29568061, 36089195]; MIER1 (BioGRID) [PMID 36089195]; MIER2 (BioGRID) [PMID 36089195]; MIS12 (BioGRID) [PMID 36089195]; MIS18BP1 (BioGRID) [PMID 36089195].
H3C12 interacts with MKI67 (IntAct/BioGRID) [PMID 29568061, 34079125, 36089195]; MLH1 (BioGRID) [PMID 36089195]; MLLT1 (IntAct/BioGRID) [PMID 29568061]; MLLT3 (BioGRID) [PMID 30385749]; MLLT6 (BioGRID) [PMID 36089195]; MMS22L (IntAct/BioGRID) [PMID 26527279, 28514442, 33961781]; MOGS (IntAct/BioGRID) [PMID 29568061]; MORC2 (IntAct/BioGRID) [PMID 29568061, 32112098, 36089195]; MORC3 (IntAct/BioGRID) [PMID 25281560, 34079125, 36089195]; MORF4L2 (BioGRID) [PMID 36089195]; MOV10 (IntAct/BioGRID) [PMID 29568061]; MPG (BioGRID) [PMID 36089195]; MPHOSPH8 (IntAct/BioGRID) [PMID 20871592, 25870236, 36089195]; MRE11 (BioGRID) [PMID 26527279]; MRGBP (BioGRID) [PMID 36089195]; MRPL12 (IntAct/BioGRID) [PMID 29568061]; MRPL28 (IntAct/BioGRID) [PMID 29568061]; MRPS22 (IntAct/BioGRID) [PMID 29568061]; MRPS23 (IntAct/BioGRID) [PMID 29568061]; MRPS26 (IntAct/BioGRID) [PMID 29568061]; MRPS27 (IntAct/BioGRID) [PMID 29568061]; MRPS28 (BioGRID) [PMID 26527279]; MRPS34 (IntAct/BioGRID) [PMID 29568061]; MRPS35 (IntAct/BioGRID) [PMID 29568061]; MRPS5 (IntAct/BioGRID) [PMID 29568061].
H3C12 interacts with MRPS7 (IntAct/BioGRID) [PMID 29568061]; MRPS9 (IntAct/BioGRID) [PMID 29568061]; MSH2 (IntAct/BioGRID) [PMID 29568061, 36089195]; MSH3 (IntAct/BioGRID) [PMID 29568061, 33961781, 36089195]; MSH6 (IntAct/BioGRID) [PMID 26912663, 29568061, 36089195]; MSL1 (IntAct/BioGRID) [PMID 25281560, 36089195]; MSL3 (IntAct/BioGRID) [PMID 16227571, 25281560]; MTA1 (IntAct/BioGRID) [PMID 29568061, 33961781, 34079125]; MTA2 (BioGRID) [PMID 11850410, 26527279, 33961781, 36089195]; MTA3 (IntAct/BioGRID) [PMID 29568061, 33961781, 34079125, 36089195]; MTF2 (IntAct/BioGRID) [PMID 28869966, 36089195]; MYB (BioGRID) [PMID 29954426]; MYBBP1A (IntAct/BioGRID) [PMID 29568061]; MYC (IntAct) [PMID 21179020]; MYCBP (BioGRID) [PMID 26527279]; MYH10 (IntAct/BioGRID) [PMID 29568061]; MYH14 (IntAct/BioGRID) [PMID 29568061]; MYLK2 (IntAct/BioGRID) [PMID 31980649]; MYOD1 (BioGRID) [PMID 16858404]; MYSM1 (IntAct/BioGRID) [PMID 29568061, 36089195]; NACA (IntAct/BioGRID) [PMID 29568061]; NAP1L1 (IntAct/BioGRID) [PMID 24463511, 30902546]; NASP (IntAct/DIP/BioGRID/HPRD) [PMID 14718166, 16189514, 19410544, 19498464, 20080577, 20167597 and 13 more]; NAT10 (IntAct/BioGRID) [PMID 29568061, 36089195]; NBN (BioGRID) [PMID 21187428, 26527279].